# programmed cell death involved in cell development

Organism: Danio rerio
Source: FishEnrichr library Phenotype GeneRIF Predicted zscore
Set type: genes predicted for the term from their co-expression with genes already linked to it

Genes (90):
fzd7b, mylk3, cdc25b, ryr1a, mdm2, dtnba, heatr1, slc43a1a, plxnb2a.1, nppb, smo, dkc1, ybx1, snai1a, tnnt2a, sae1, tgfb2, vclb, lrrc39, hspb7, ror2, vox, her5, hcfc1a, ezh2,
gpib, dvl2, myh11a, fbl, gata5, mmp15b, rbm24b, kank2, etv4, styxl2, mef2ca, bms1, sox3, sp1, trim63a, elavl1a, cmlc1, rac1a, nipblb, her11, cxcr4a, smarca4a, id1, hspb11, irf6,
mybpc1, prps1a, apela, ctcf, rnf207b, gpc4, cdc6, itga5, myo18ab, gdf3, hdac1, pnn, klf17, popdc2, pou5f3, asb11, amotl2a, ddx27, tbx16, ssrp1a, mcc, tbx5a, flncb, brd2a, mustn1b,
rock2a, ccnd1, ddx39ab, nppa, foxi1, snu13b, mych, furina, irx7, jam3b, ttk, stm, kcnh6a, tbx20, vrtn
